Organism: Homo sapiens
Source: miEAA, miRWalk Pathways mature

microRNAs (83):
hsa-miR-196a-5p, hsa-miR-24-3p, hsa-miR-324-5p, hsa-miR-93-3p, hsa-miR-125b-5p, hsa-miR-92b-3p, hsa-miR-10b-5p, hsa-miR-10a-5p, hsa-miR-1226-3p, hsa-miR-378a-3p, hsa-miR-26b-5p, hsa-miR-423-3p, hsa-let-7c-5p, hsa-miR-29b-3p, hsa-miR-107, hsa-miR-760, hsa-miR-215-5p, hsa-miR-15a-5p, hsa-miR-23a-3p, hsa-miR-877-3p, hsa-miR-191-5p, hsa-miR-16-5p, hsa-miR-15b-5p, hsa-miR-124-3p, hsa-miR-96-5p,
hsa-miR-877-5p, hsa-miR-132-3p, hsa-miR-324-3p, hsa-miR-421, hsa-miR-18a-3p, hsa-miR-221-3p, hsa-miR-92a-3p, hsa-miR-30e-5p, hsa-miR-1303, hsa-miR-149-5p, hsa-miR-423-5p, hsa-miR-18a-5p, hsa-miR-219a-5p, hsa-miR-342-5p, hsa-miR-615-3p, hsa-miR-1229-3p, hsa-miR-375-3p, hsa-miR-30a-5p, hsa-miR-484, hsa-miR-200a-3p, hsa-miR-1-3p, hsa-miR-23b-3p, hsa-let-7b-5p, hsa-miR-320a-3p, hsa-miR-1180-3p,
hsa-miR-142-3p, hsa-miR-25-3p, hsa-miR-98-5p, hsa-miR-185-3p, hsa-miR-331-3p, hsa-miR-186-5p, hsa-miR-222-3p, hsa-miR-193b-3p, hsa-miR-192-5p, hsa-miR-100-5p, hsa-miR-26a-5p, hsa-miR-7-5p, hsa-miR-409-3p, hsa-miR-425-5p, hsa-let-7e-5p, hsa-miR-940, hsa-miR-20a-5p, hsa-miR-29c-3p, hsa-miR-151a-3p, hsa-miR-106b-5p, hsa-miR-346, hsa-let-7a-5p, hsa-miR-30c-5p, hsa-miR-99a-5p, hsa-miR-769-5p,
hsa-miR-183-5p, hsa-miR-378a-5p, hsa-miR-1236-3p, hsa-miR-93-5p, hsa-miR-744-5p, hsa-miR-361-5p, hsa-miR-155-5p, hsa-miR-301a-3p

microRNA set: hsa03050 Proteasome
